DAD1
Homo sapiens, miEAA, miRTarBase mature

microRNAs (44):
- hsa-miR-130a-3p
- hsa-miR-130b-3p
- hsa-miR-19a-3p
- hsa-miR-19b-3p
- hsa-miR-22-3p
- hsa-miR-301a-3p
- hsa-miR-301b-3p
- hsa-miR-302a-3p
- hsa-miR-302b-3p
- hsa-miR-302c-3p
- hsa-miR-302d-3p
- hsa-miR-302e
- hsa-miR-3185
- hsa-miR-320e
- hsa-miR-323b-3p
- hsa-miR-3657
- hsa-miR-3666
- hsa-miR-372-3p
- hsa-miR-373-3p
- hsa-miR-382-5p
- hsa-miR-3925-3p
- hsa-miR-4274
- hsa-miR-4295
- hsa-miR-4519
- hsa-miR-454-3p
- hsa-miR-4668-3p
- hsa-miR-4669
- hsa-miR-4680-5p
- hsa-miR-4716-5p
- hsa-miR-4762-5p
- hsa-miR-4769-3p
- hsa-miR-519a-3p
- hsa-miR-519b-3p
- hsa-miR-519c-3p
- hsa-miR-520a-3p
- hsa-miR-520b-3p
- hsa-miR-520c-3p
- hsa-miR-520d-3p
- hsa-miR-520e-3p
- hsa-miR-5586-5p
- hsa-miR-621
- hsa-miR-665
- hsa-miR-6817-5p
- hsa-miR-766-3p
